Relations of Homo sapiens ZFP28 in curated interaction databases, through Pathway Commons

ZFP28 interacts with C8orf33 (IntAct/BioGRID) [PMID 21900206]; HMOX2 (IntAct/BioGRID) [PMID 21900206]; KDM1A (IntAct/BioGRID) [PMID 23455924]; PPP2CB (IntAct/BioGRID) [PMID 21900206]; PRKRA (IntAct/BioGRID) [PMID 21900206].